Organism: Bacillus subtilis 168
Source: iModulonDB, dataset modulome
Method: independent component analysis of an RNA expression compendium
Expression variance explained: 0.54%

Member genes:
- bglC (BSU_18130): endo-1,4-beta-glucanase) [Carbohydrate transport and metabolism]
- ynfE (BSU_18140): unknown
- xynC (BSU_18150): endo-xylanase
- xynD (BSU_18160): arabinoxylan arabinofuranohydrolase [Carbohydrate transport and metabolism]
- yngC (BSU_18190): unknown
- nrnB (BSU_18200): nano-RNase B [Function unknown]
- yngE (BSU_18210): methylcrotonoyl-CoA carboxylase, subunit [Lipid transport and metabolism]
- yngF (BSU_18220): methylglutaconyl-CoA hydratase [Lipid transport and metabolism]
- yngG (BSU_18230): 3-hydroxy-3-methylglutaryl-coenzyme A (HMG-CoA) lyase [Amino acid transport and metabolism]
- yngHB (BSU_18239): acyl-CoA carboxylase subunit [Lipid transport and metabolism]
- yngH (BSU_18240): methylcrotonoyl-CoA carboxylase, subunit [Lipid transport and metabolism]
- yngI (BSU_18250): aceto-acetyl-CoA ligase [Lipid transport and metabolism]
- yngJ (BSU_18260): 3-methylbutanoyl-CoA dehydrogenase [Lipid transport and metabolism]
- ynzE (BSU_18270): unknown
- yngK (BSU_18280): unknown [Signal transduction]
- yngL (BSU_18290): unknown [Function unknown]

iModulon: ykzB-related iModulon
Category: Lifestyles
